microRNA set: response to fructose
Species: Homo sapiens
Database: miEAA, miRPathDB GO Biological process mature

microRNAs (1):
hsa-miR-26a-5p
